Set: PMC7477402-jcav11p6122s8.xlsx-No-up-diff From GSE60542-Unnamed 0
Species: Homo sapiens
Database: Enrichr library Rummagene signatures
Study: PMC7477402, GSE60542
Set type: gene sets mined from supplementary tables of open-access papers
Resource: https://rummagene.com/

Labelled up (409):
MORC4, LAMP5, ALDH1A3, FRMD3, ADK, GABBR2, S100A11, IGSF1, ST3GAL5, CCL20, ADM, COL5A1, ETV4, EMB, LAMB3, HLA-DQB2, RAB38, IGF2R, MRC1, ALOX5AP, EPHA4, WNT5A, B4GALT6, TENM1, TNFRSF10A,
BNC1, XKRX, CD44, ETHE1, DAPK2, S100A2, SYT12, FOXQ1, MAP2, TBC1D2, CLDN7, INAVA, CX3CR1, KISS1R, DPP4, ITGA3, COL3A1, LEMD1, NXN, NRCAM, CITED1, MEGF9, GLDN, CHPT1, CDH13,
B3GAT1, LAMC2, HEY2, PLAU, CD207, TNFAIP6, DRAM1, GOLT1A, TPSB2, ZNF208, PAM, AHNAK2, PLEKHG1, PDE5A, EVA1A, LGALS3, UNC5B, ADAMTS9, IGFL3, RASD2, USP41P, CDC42EP1, FLNA, FGF1, PCSK1N,
ARSJ, PRSS3, ST6GALNAC5, PSD3, TMEM255A, CLDN10, NRIP1, CD109, RASA1, ZCCHC18, FAM178B, ECM1, SYNC, TIAM1, SCG5, LY6E, MDK, LMO3, TACSTD2, COL11A1, MPZL2, NAB2, PPP1R1C, FJX1, CRLF1,
LRP4, ROR1, TPD52L1, STK32A, PRSS2, GNA15, CCL7, FSTL3, HPGDS, SHROOM4, SCEL, INHBA, IGF2BP2, SLPI, CYP1B1, LGALS1, DOK2, MLLT11, EMP3, DUSP6, NRP2, GUCY1B1, MRC2, COMP, TTC39B,
ERFE, TMEM200A, NMU, BAG3, CCND1, LONRF2, SPINK2, CLDN2, ALKAL2, PLCD3, CDH3, TRPC5, ACSL5, ADGRG2, TNFRSF10B, CRABP2, MCTP2, GBP1, SIPA1L2, CST6, YPEL4, TMPRSS4, MMP7, SPATA18, BHLHE40,
LRRK2, LDLRAD3, CXCL16, CPNE4, SYTL5, NPC2, SH2D4A, SLC47A2, MILR1, TIMP1, PRSS23, SDC4, CYP4B1, CORO2A, RSAD2, CDC42EP3, C2CD4A, HPN, BEAN1, SCARA3, TNFRSF10C, TGFBR1, ECE1, NOD1, CHI3L1,
MYO6, GBP3, SFTPB, MGAT4B, PHYHIP, TNFRSF10D, TMEM100, SERPINA1, GGCT, CD55, TGFA, CDH2, NKX3-2, XPR1, COL10A1, CAMK2N1, CTHRC1, BCAT1, PLEKHA4, ZCCHC12, TMCC3, TMEM130, FAM43A, CHST2, PLAG1,
ZNF91, GABRB2, IGFL2, GRHL3, PDZRN4, ZNF99, PROS1, TMEM154, CORO1C, PTP4A3, SUSD4, KRT15, MAD2L2, PMEPA1, SPHK1, MKX, IGFBP6, MICAL2, MAMLD1, PCDHAC2, KLK7, KLHL2, LCN2, LCN6, MXRA8,
AMIGO2, TIPARP, SGMS1, MFGE8, KCNN4, TCIM, EPHA2, CDH6, CDC42EP5, FAP, PTPRG, SNX30, FAXC, GALNT7, KCNJ2, UCN, CHGB, PRSS3P2, TNFRSF21, ZNF107, CXCL2, PLAUR, TMC6, ABCC3, PDZK1IP1,
ICAM4, MTUS1, MAPK13, SLC17A5, ULBP3, ENTPD1, NT5E, ULBP1, AGR2, CXCL17, RYR1, ENDOD1, IER5L, UBE2QL1, PDGFC, TMEM163, TNFRSF12A, CFI, LRATD1, DUSP5, TNIK, UNC5CL, MYH10, EPS8, MTMR11,
KL, SLC47A1, LPAR5, ICAM5, INHBB, FN1, ENC1, COL13A1, RIMS2, TGFBI, NELL2, DDB2, PCDH7, PRICKLE1, TUSC3, GAP43, MBOAT2, THBS2, SFN, GRB7, CLDN16, CXCL3, GDF15, BMAL1, ASPNAT,
ZNF729, IVL, RXRG, SPOCK1, NANOS1, COL1A1, CCDC148, FLRT3, MACC1, CLDN9, GALE, CTSC, KCNS3, PCDHB2, KCNK5, ITGA2, USP18, SPRY1, PNP, IGFBP2, ZMAT3, SLC27A6, NGEF, ULBP2, PRR15,
TREM1, GLT1D1, TM4SF4, LCA5, ARRDC2, UPP1, SHC3, CA11, MANEAL, CXCL1, ALOX5, REEP3, SLIT1, SLC34A2, RNF24, HMGA2, NFE2L3, AHR, QPCT, CTSH, BID, ARMCX3, MFAP2, CLEC5A, ETV5,
RSPO4, CKLF, KLK10, APOC1, FRMD5, VCAN, PLXNC1, SUGCT, FAS, RAB27A, TNFSF15, HTRA4, IGFL4, GALNT12, ARHGAP36, DCSTAMP, GLRB, CLDN1, ICAM1, SLC39A10, CDH11, DUSP4, SGMS2, PDLIM4, LIPH,
RBBP8, KLHDC8A, STMN2, DPYSL3, MUC1, NOX4, HLA-DQB1, FAM20A, DTX4, HRH1, PTCHD4, GBP2, DHRS3, LURAP1L, PC, KLK11, CXCL14, ALOX15B, SOX4, PRSS1, TPSAB1, MVP, CPA3, COL8A1, HIGD1B,
SDK1, MET, VASN, SYTL1, KRT19, DOCK9, COL8A2, IL1RAP, FAM110C
